Feresa attenuata: curated Gene Ontology annotations
Source: UniProt-GOA
Evidence codes: ISS sequence or structural similarity

mitochondrial inner membrane (cellular component, GO:0005743)
- MT-CYB (Cytochrome b): located in, ISS
